microRNA: hsa-miR-642b-3p
Species: Homo sapiens
Database: DIANA-TarBase v9

Targets supported by HITS-CLIP (30):
- DLG1 (discs large MAGUK scaffold protein 1)
- LOXL2 (lysyl oxidase like 2)
- EGR1 (early growth response 1)
- ENSG00000285708
- YWHAB (tyrosine 3-monooxygenase/tryptophan 5-monooxygenase activation protein beta)
- OPRD1 (opioid receptor delta 1)
- B2M (beta-2-microglobulin)
- CPSF6 (cleavage and polyadenylation specific factor 6)
- KLK1 (kallikrein 1)
- PTPRN (protein tyrosine phosphatase receptor type N)
- FOXP1 (forkhead box P1)
- MARCKSL1 (MARCKS like 1)
- PIGG (phosphatidylinositol glycan anchor biosynthesis class G (EMM blood group))
- SHROOM3 (shroom family member 3)
- COL3A1 (collagen type III alpha 1 chain)
- SIK2 (salt inducible kinase 2)
- LOC128125822 (uncharacterized LOC128125822)
- KIAA0513 (KIAA0513)
- TRRAP (transformation/transcription domain associated protein)
- BICRAL (BICRA like chromatin remodeling complex associated protein)
- PTP4A1 (protein tyrosine phosphatase 4A1)
- SETD2 (SET domain containing 2, histone lysine methyltransferase)
- CCPG1 (cell cycle progression 1)
- OSGIN2 (oxidative stress induced growth inhibitor family member 2)
- NFATC3 (nuclear factor of activated T cells 3)
- PPP4R2 (protein phosphatase 4 regulatory subunit 2)
- GJA1 (gap junction protein alpha 1)
- DYNC1H1 (dynein cytoplasmic 1 heavy chain 1)
- CALM1 (calmodulin 1)
- ELF1 (E74 like ETS transcription factor 1)
